supercoiled DNA binding
Arabidopsis thaliana, Gene Ontology annotations

Binding to supercoiled DNA. For example, during replication and transcription, template DNA is negatively supercoiled in the receding downstream DNA and positively supercoiled in the approaching downstream DNA.

Identifier: GO:0097100
Parent terms: is a double-stranded DNA binding
Aspect: molecular function
Evidence codes: IDA direct assay

Genes annotated directly (1):
- ET2 (effector of transcription2): enables, IDA PMID:22226340
